Organism: Mus musculus
Source: miEAA, TransmiR Transcription factors precursor

microRNAs (440):
mmu-mir-6956, mmu-mir-6418, mmu-mir-6927, mmu-mir-8092, mmu-mir-15a, mmu-mir-5710, mmu-mir-1198, mmu-mir-8094, mmu-mir-7038, mmu-mir-5130, mmu-mir-6945, mmu-mir-7661, mmu-mir-546, mmu-mir-497a, mmu-mir-19a, mmu-mir-677, mmu-mir-6996, mmu-mir-5623, mmu-mir-350, mmu-mir-6905, mmu-mir-3620, mmu-mir-5116, mmu-mir-7027, mmu-mir-6921, mmu-mir-1970c,
mmu-mir-12202, mmu-mir-1843b, mmu-mir-6992, mmu-mir-26a-2, mmu-mir-7032, mmu-mir-183, mmu-mir-22, mmu-mir-877, mmu-mir-6908, mmu-mir-6920, mmu-mir-5114, mmu-mir-7065, mmu-mir-6951, mmu-mir-761, mmu-mir-6975, mmu-mir-7083, mmu-mir-345, mmu-mir-3066, mmu-mir-7023, mmu-mir-6907, mmu-mir-331, mmu-mir-320, mmu-mir-15b, mmu-mir-6913, mmu-mir-6984,
mmu-mir-96, mmu-mir-3068, mmu-mir-1982, mmu-mir-693, mmu-mir-5625, mmu-mir-9769, mmu-mir-3082, mmu-mir-30d, mmu-mir-7040, mmu-mir-692-3, mmu-mir-6962, mmu-mir-378a, mmu-mir-7115, mmu-mir-7682, mmu-mir-6916, mmu-mir-6986, mmu-mir-6769b, mmu-mir-6898, mmu-mir-27b, mmu-mir-5098, mmu-mir-8102, mmu-mir-7054, mmu-mir-7687, mmu-mir-6952, mmu-mir-697,
mmu-mir-6979, mmu-mir-664, mmu-mir-7655, mmu-mir-6954, mmu-mir-3094, mmu-mir-5107, mmu-mir-5618, mmu-mir-7067, mmu-mir-7002, mmu-mir-6910, mmu-mir-3473a, mmu-mir-7075, mmu-mir-7063, mmu-mir-7068, mmu-mir-32, mmu-mir-1306, mmu-mir-7006, mmu-mir-7078, mmu-mir-6938, mmu-mir-1981, mmu-mir-7665, mmu-mir-6904, mmu-mir-23b, mmu-mir-1943, mmu-mir-7225,
mmu-mir-5619, mmu-mir-692-1, mmu-mir-6400, mmu-mir-1190, mmu-mir-16-1, mmu-mir-1929, mmu-mir-7053, mmu-mir-1970b, mmu-mir-5622, mmu-mir-7077, mmu-let-7i, mmu-mir-7012, mmu-mir-7030, mmu-mir-7677, mmu-mir-5133, mmu-mir-101b, mmu-mir-8097, mmu-mir-678, mmu-mir-195a, mmu-mir-8099-1, mmu-mir-3103, mmu-mir-7052, mmu-mir-7033, mmu-mir-466q, mmu-mir-7034,
mmu-mir-148a, mmu-mir-6392, mmu-mir-6926, mmu-mir-7017, mmu-mir-6371, mmu-mir-6966, mmu-mir-8114, mmu-mir-3077, mmu-mir-1930, mmu-mir-6929, mmu-mir-7674, mmu-mir-505, mmu-mir-491, mmu-mir-6897, mmu-mir-6359, mmu-mir-7016, mmu-mir-147, mmu-mir-130b, mmu-mir-6925, mmu-mir-7675, mmu-mir-7090, mmu-mir-7042, mmu-mir-1956, mmu-mir-3084-2, mmu-mir-7663,
mmu-mir-592, mmu-mir-7037, mmu-mir-3069, mmu-mir-6998, mmu-mir-8120, mmu-mir-671, mmu-mir-7009, mmu-mir-5120, mmu-mir-3061, mmu-mir-1894, mmu-mir-7048, mmu-mir-30e, mmu-mir-5112, mmu-mir-142a, mmu-mir-8108, mmu-mir-425, mmu-mir-1949, mmu-mir-700, mmu-mir-706, mmu-mir-25, mmu-mir-301a, mmu-mir-26a-1, mmu-mir-3960, mmu-mir-3618, mmu-mir-6959,
mmu-mir-106b, mmu-mir-1967, mmu-mir-3057, mmu-mir-6937, mmu-mir-132, mmu-mir-103-1, mmu-mir-486a, mmu-mir-6946, mmu-mir-3064, mmu-mir-695, mmu-mir-3098, mmu-mir-12185, mmu-mir-107, mmu-mir-6958, mmu-mir-6899, mmu-mir-5621, mmu-mir-7074, mmu-mir-1934, mmu-mir-6902, mmu-mir-6967-2, mmu-mir-7116, mmu-mir-8093, mmu-mir-103-2, mmu-mir-7045, mmu-mir-12188,
mmu-mir-3112, mmu-mir-6935, mmu-mir-3473g, mmu-mir-1942, mmu-mir-30c-1, mmu-mir-7079, mmu-mir-148b, mmu-mir-7089, mmu-mir-12186, mmu-mir-3076, mmu-mir-24-1, mmu-mir-3572, mmu-mir-6967-1, mmu-mir-19b-1, mmu-mir-3062, mmu-mir-7658, mmu-mir-362, mmu-mir-7036b, mmu-mir-1931, mmu-mir-1958, mmu-mir-7035, mmu-mir-212, mmu-mir-7015, mmu-mir-7654, mmu-mir-7669,
mmu-mir-6970, mmu-mir-7085, mmu-mir-6994, mmu-mir-484, mmu-mir-3086, mmu-mir-5123, mmu-mir-6988, mmu-mir-1892, mmu-mir-5620, mmu-mir-652, mmu-mir-6399, mmu-mir-501, mmu-mir-500, mmu-let-7g, mmu-mir-6918, mmu-mir-3473d, mmu-mir-6990, mmu-mir-6928, mmu-mir-12180, mmu-mir-17, mmu-mir-3097, mmu-mir-6947, mmu-mir-6939, mmu-let-7f-2, mmu-mir-98,
mmu-mir-5121, mmu-mir-6236, mmu-mir-7064, mmu-mir-6943, mmu-mir-3087, mmu-mir-3474, mmu-mir-361, mmu-mir-5134, mmu-mir-8109, mmu-mir-7026, mmu-mir-140, mmu-mir-5128, mmu-mir-12191, mmu-mir-3091, mmu-mir-615, mmu-mir-7088, mmu-mir-6953, mmu-mir-6516, mmu-mir-1927, mmu-mir-1b, mmu-mir-191, mmu-mir-7028, mmu-mir-7008, mmu-mir-7119, mmu-mir-8118,
mmu-mir-6964, mmu-mir-686, mmu-mir-5100, mmu-mir-7071, mmu-mir-7073, mmu-mir-93, mmu-mir-6912, mmu-mir-7069, mmu-mir-719, mmu-mir-343, mmu-mir-1968, mmu-mir-709, mmu-mir-339, mmu-mir-5131, mmu-mir-7676-2, mmu-mir-6995, mmu-mir-6919, mmu-mir-8112, mmu-mir-5627, mmu-mir-146b, mmu-mir-2861, mmu-mir-7235, mmu-mir-7062, mmu-mir-7018, mmu-mir-7046,
mmu-mir-7084, mmu-mir-744, mmu-mir-3075, mmu-mir-6537, mmu-mir-8116, mmu-mir-6407, mmu-mir-7024, mmu-mir-5122, mmu-mir-1291, mmu-mir-713, mmu-mir-1898, mmu-mir-182, mmu-mir-126a, mmu-mir-6911, mmu-mir-5104b, mmu-mir-7646, mmu-mir-6961, mmu-mir-7061, mmu-mir-186, mmu-mir-7057, mmu-mir-5132, mmu-mir-6932, mmu-mir-6541, mmu-mir-7668, mmu-mir-7647,
mmu-mir-1960, mmu-mir-8111, mmu-mir-7227, mmu-mir-935, mmu-mir-7219, mmu-mir-6936, mmu-mir-6903, mmu-mir-6922, mmu-mir-326, mmu-mir-6374, mmu-mir-5615-1, mmu-mir-532, mmu-mir-12197, mmu-mir-6971, mmu-mir-1938, mmu-mir-16-2, mmu-mir-142b, mmu-mir-872, mmu-mir-3962, mmu-mir-7001, mmu-mir-7029, mmu-mir-5125, mmu-mir-7021, mmu-mir-3058, mmu-mir-6933,
mmu-mir-5113, mmu-mir-20a, mmu-mir-5136, mmu-mir-6955, mmu-mir-721, mmu-mir-6960, mmu-mir-423, mmu-mir-7013, mmu-mir-704, mmu-mir-8103, mmu-mir-6999, mmu-mir-3473e, mmu-mir-128-1, mmu-mir-3535, mmu-mir-7672, mmu-mir-7031, mmu-mir-1950, mmu-mir-7019, mmu-mir-7650, mmu-mir-7091, mmu-mir-7020, mmu-mir-9-3, mmu-mir-210, mmu-mir-340, mmu-mir-3113,
mmu-mir-7082, mmu-mir-33, mmu-mir-6965, mmu-mir-1893, mmu-mir-692-2, mmu-mir-6993, mmu-mir-6900, mmu-mir-7578, mmu-mir-7051, mmu-mir-151, mmu-mir-185, mmu-mir-12187, mmu-mir-7666, mmu-mir-7049, mmu-mir-6948, mmu-mir-1955, mmu-mir-1947, mmu-mir-718, mmu-mir-7667, mmu-mir-3060, mmu-mir-1933, mmu-mir-7092, mmu-mir-6934, mmu-mir-301b, mmu-mir-6997,
mmu-mir-7653, mmu-mir-12192, mmu-mir-188, mmu-mir-497b, mmu-mir-26b, mmu-mir-3083b, mmu-mir-1951, mmu-mir-1946b, mmu-mir-6987, mmu-mir-7a-1, mmu-mir-702, mmu-mir-8101, mmu-mir-7664, mmu-mir-6345, mmu-mir-6930, mmu-mir-219c, mmu-mir-7003, mmu-mir-1964, mmu-mir-8098, mmu-mir-9718, mmu-mir-219a-1, mmu-mir-1945, mmu-mir-3084-1, mmu-mir-6942, mmu-mir-6376,
mmu-mir-7081, mmu-mir-6931, mmu-mir-1900, mmu-mir-8107, mmu-mir-1839, mmu-mir-18a, mmu-mir-7036a, mmu-mir-92a-1, mmu-mir-698, mmu-mir-12193, mmu-mir-6976, mmu-mir-207, mmu-mir-7648, mmu-mir-7670, mmu-mir-21a

microRNA set: Nelfe
